regulation of CD4-positive, CD25-positive, alpha-beta regulatory T cell differentiation (GO:0032829)
Mus musculus, miEAA, GO Annotations indirect mature

microRNAs (3):
mmu-miR-130b-3p, mmu-miR-181b-5p, mmu-miR-29b-2-5p
